Compound: SIB 1893
Species: Homo sapiens
Database: DSigDB
Evidence: PubChem bioassay activity

Targets (3):
- ATAD5 (ATPase family AAA domain containing 5): Potency 4.1078 uM
- NPC1 (NPC intracellular cholesterol transporter 1): Potency 12.9953 uM
- RAB9A (RAB9A, member RAS oncogene family): Potency 11.2202 uM
